# Class c scavenger receptors (SCAV-C)

Organism: Drosophila melanogaster
Source: FlyBase gene groups

Members (4):
Sr-CII Sr-CIV Sr-CIII Sr-CI

Identifier: FBgg0001717
Parent terms: subgroup of Scavenger receptors (SCAV)
